Organism: Mus musculus
Source: Mouse Genome Informatics, Mammalian Phenotype annotations of single-gene genotypes

Genes whose perturbation gives this phenotype (2):
- Dgat1 (diacylglycerol O-acyltransferase 1): Dgat1<tm1Far>/Dgat1<tm1Far> PMID:15163627
- Map3k14 (mitogen-activated protein kinase kinase kinase 14): Map3k14<aly>/Map3k14<aly> PMID:10910194

Phenotype: decreased mammary fat pad weight
less than average weight of the encapsulated adipose tissue associated with the mammary gland
Identifier: MP:0009297
Synonyms: decreased mammary fat depot weight; reduced mammary fat depot weight; reduced mammary fat pad weight
Parent terms: is a abnormal mammary fat pad morphology
